Organism: Schizosaccharomyces pombe
Source: Gene Ontology annotations
Aspect: biological process
Evidence codes: IBA biological aspect of ancestor; IEA electronic annotation; ISO sequence orthology; ISS sequence or structural similarity

Genes annotated directly (3):
- trm8: involved in, IEA; ISS
- tan1: involved in, IEA; IBA
- thg1: involved in, IEA; ISO; ISS

Genes annotated directly: involved in, IEA (6):
kti12, mss1, qtr1, qtr2, trm12, trm9

Genes annotated directly: involved in, IBA (6):
tad1, trm82, qng1, tit1, pus4, elp5

Further genes annotated to more specific terms (62):
- nat10
- abh1 (alpha-ketoglutarate-dependent dioxygenase)
- dus3
- trm11
- elp1 (elongator subunit Iki3)
- ats1 (RCC domain-containing protein Ats1)
- urm1 (ubiquitin-like protein modifier Urm1)
- dus1
- elp3 (elongator complex histone acetyltransferase subunit Elp3)
- trm732
- elp6 (elongator complex subunit Elp6)
- trm112 (methyltransferase complex regulatory subunit Trm112)
- dus4
- nfs1 (cysteine desulfurase Nfs1)
- pus7 (pseudouridine synthase)
- tad3 (tRNA-specific adenosine deaminase subunit Tad3)
- cbr1 (cytochrome b5 reductase)
- pcc1 (transcriptional regulator Pcc1)
- trm61
- pus2
- trm141 (actin binding methyltransferase)
- pus1
- deg1 (tRNA-pseudouridine synthase)
- bud32 (serine/threonine protein kinase)
- tyw1 (wybutosine biosynthesis protein Tyw1)
- ctu2 (cytosolic thiouridylase subunit Ctu2)
- trm2
- tcd1 (Moeb/ThiF domain-containing protein)
- trm6 (translation initiation factor eIF-3 gamma subunit Gcd10)
- dus2
- tum1 (thiosulfate sulfurtransferase Tum1)
- rit1
- pgp1 (metallopeptidase Pgp1)
- tyw3 (wybutosine biosynthesis protein Tyw3)
- ppm2
- elp2 (elongator complex subunit Elp2)
- tad2
- elp4 (elongator complex subunit Elp4)
- trm401
- cgi121 (EKC/KEOPS complex subunit Cgi121)
- ctu1 (cytosolic thiouridylase subunit Ctu1)
- pmt1 (DNA methyltransferase)
- dph3 (diphthamide biosynthesis protein Dph3)
- trm44
- kae1 (EKC/KEOPS complex N(6)-L-threonylcarbamoyladenine synthase subunit)
- uba42 (thiosulfate sulfurtransferase)
- slm3
- pus9
- trm10
- trm1
- fmt1 (methionyl-tRNA formyltransferase Fmt1)
- trm140
- trm5
- trm7
- gon7 (EKC/KEOPS complex subunit Gon7)
- pus3
- sua5 (SUA5/yciO/yrdC family protein Sua5)
- trm13
- til1
- trm734 (protein Trm734)
- ips1
- trm402

GO term: tRNA modification
The covalent alteration of one or more nucleotides within a tRNA molecule to produce a tRNA molecule with a sequence that differs from that coded genetically.
Identifier: GO:0006400
Parent terms: is a tRNA processing; is a RNA modification
Child terms with annotated genes: tRNA wobble base modification (30); tRNA dihydrouridine synthesis (4); tRNA threonylcarbamoyladenosine modification (7); charged-tRNA amino acid modification (2); tRNA methylation (25); tRNA pseudouridine synthesis (7); wybutosine biosynthetic process (4); tRNA thio-modification (7); tRNA acetylation (2); cyclic threonylcarbamoyladenosine biosynthetic process (1); mitochondrial tRNA modification (7); regulation of translational initiation by tRNA modification (1)
